# histone H3K9 deacetylase activity, NAD-dependent

Organism: Candida dubliniensis CD36
Source: Gene Ontology annotations
Aspect: molecular function
Evidence codes: IEA electronic annotation

Catalysis of the reaction: histone H3 N6-acetyl-L-lysine (position 9) + NAD+ + H2O = histone H3 L-lysine (position 9) + 2''-O-acetyl-ADP-D-ribose + nicotinamide. This reaction transfers an acetyl group attached to a lysine residue in H3K9 to NAD, producing nicotinamide.

Genes annotated directly (1):
- HST1 (histone deacetylase): enables, IEA

Identifier: GO:0046969
Synonyms: NAD-dependent H3-K9 histone deacetylase activity; NAD-dependent histone deacetylase activity (H3-K9 specific); NAD-dependent histone H3K9 deacetylase activity
Parent terms: is a histone deacetylase activity, NAD-dependent; is a histone H3K deacetylase activity
